Organism: Homo sapiens
Source: Harmonizome
curated annotations of genes with molecular functions

inositol-3,4,5,6-tetrakisphosphate 1-kinase activity: ITPK1
phosphatidylethanolamine N-methyltransferase activity: PEMT
  Catalysis of the reaction: S-adenosyl-L-methionine + phosphatidylethanolamine = S-adenosyl-L-homocysteine + H(+) + phosphatidyl-N-methylethanolamine. (Gene Ontology, GO_0004608)
sodium:dicarboxylate symporter activity: SLC13A2, SLC13A3, SLC13A5
  Catalysis of the transfer of a solute or solutes from one side of a membrane to the other according to the reaction: dicarboxylate(out) + Na+(out) = dicarboxylate(in) + Na+(in). (Gene Ontology, GO_0017153)
3',5'-cGMP-inhibited cyclic-nucleotide phosphodiesterase activity: PDE3A
complement component C3a binding: PHB1
acetate-CoA ligase activity: ACSS1, ACSS2, ACSS3
  Catalysis of the reaction: ATP + acetate + CoA = AMP + diphosphate + acetyl-CoA. (Gene Ontology, GO_0003987)
alpha-1,3-mannosyltransferase activity: ALG2, ALG3
  Catalysis of the transfer of a mannose residue to an oligosaccharide, forming an alpha-(1->3) linkage. (Gene Ontology, GO_0000033)
folic acid:proton symporter activity: SLC46A1
telomerase inhibitor activity: ACD, ERCC4, MCRS1, PINX1, POT1, TEN1
  Stops, prevents or reduces the activity of a telomerase. Telomerase catalyzes the reaction: deoxynucleoside triphosphate + DNA(n) = diphosphate + DNA(n+1). Catalyzes extension of the 3'- end of a DNA strand by one deoxynucleotide at a time using an internal RNA template that encodes the telomeric repeat sequence. (Gene Ontology, GO_0010521)
glutamine-tRNA ligase activity: LARS1, QARS1
  Catalysis of the reaction: ATP + L-glutamine + tRNA(Gln) = AMP + diphosphate + L-glutaminyl-tRNA(Gln). (Gene Ontology, GO_0004819)
monoamine oxidase activity: MAOA, MAOB, RNLS
xanthine oxidase activity: XDH
  Catalysis of the reaction: xanthine + H2O + O2 = urate + hydrogen peroxide. (Gene Ontology, GO_0004855)
2'-deoxyadenosine deaminase activity: ADA
NAD-dependent protein demyristoylase activity: SIRT2, SIRT6
calmodulin-activated 3',5'-cyclic-GMP phosphodiesterase activity: PDE1A, PDE1B, PDE1C
dephospho-CoA kinase activity: COASY, DCAKD
  Catalysis of the reaction: 3'-dephospho-CoA + ATP = ADP + CoA + 2 H(+). (Gene Ontology, GO_0004140)
ghrelin receptor binding: GHRL
  Interacting selectively and non-covalently with a ghrelin receptor. (Gene Ontology, GO_0031768)
interleukin-4 receptor activity: IL2RG, IL4R
  Combining with interleukin-4 and transmitting the signal from one side of the membrane to the other to initiate a change in cell activity. (Gene Ontology, GO_0004913)
2-methoxy-6-polyprenyl-1,4-benzoquinol methyltransferase activity: COQ5
histidine decarboxylase activity: HECA
  Catalysis of the reaction: L-histidine = histamine + CO2. (Gene Ontology, GO_0004398)
phosphatidylserine floppase activity: ABCA1, ABCA7
testosterone 16-alpha-hydroxylase activity: CYP2B6
myosin VI light chain binding: IQGAP3
  Interacting selectively and non-covalently with a light chain of a myosin VI complex. (Gene Ontology, GO_0070856)
S-methyl-5-thioribose-1-phosphate isomerase activity: MRI1
  Catalysis of the reaction: S-methyl-5-thio-alpha-D-ribose 1-phosphate = S-methyl-5-thio-D-ribulose 1-phosphate. (Gene Ontology, GO_0046523)
kynurenine-glyoxylate transaminase activity: AADAT, KYAT3
  Catalysis of the reaction: L-kynurenine + glyoxylate = 4-(2-aminophenyl)-2,4-dioxobutanoate + glycine. (Gene Ontology, GO_0047315)
propionyl-CoA C2-trimethyltridecanoyltransferase activity: SYCP2
interleukin-9 receptor binding: IL9
  Interacting selectively and non-covalently with the interleukin-9 receptor. (Gene Ontology, GO_0005140)
ganglioside GP1c binding: SFTPA2
interleukin-12 receptor binding: IL12A, IL12B, IL12RB1, IL23R, JAK2
  Interacting selectively and non-covalently with the interleukin-12 receptor. (Gene Ontology, GO_0005143)
NFAT protein binding: FOXP3, GATA6, MAPK14, SPI1
  Interacting selectively and non-covalently with NFAT (nuclear factor of activated T cells) proteins, a family of transcription factors. NFAT proteins have crucial roles in the development and function of the immune system. (Gene Ontology, GO_0051525)

Collection: GO Molecular Function Annotations 2025
